Structure: larval nervous system (part 1 of 2)
Species: Drosophila melanogaster
Database: Alliance of Genome Resources curated wild-type expression
Description: Nervous system of the embryo/larva.
Identifier: FBbt:00001911
Synonyms: embryonic/larval nervous system
Parent terms: is a nervous system; part of larva
Child terms with annotated genes: larval glial cell (217); larval neuron (530); larval central nervous system (2176); larval peripheral nervous system (351); nervous system of embryonic/larval thorax (91); nervous system of embryonic/larval abdomen (101); neuron projection bundle of larval ventral nerve cord (90); embryonic/larval midline accessory cell (53)
Further genes annotated only to more specific terms: 1764

Genes expressed here (618):
- CG14314: (embryonic stage 13, RNA in situ); (embryonic stage 15, RNA in situ); 2 more
- ct (cut): (embryonic stage 14, RNA in situ); (embryonic stage 13, RNA in situ); 2 more
- Galphai: (embryonic stage 13, RNA in situ); (embryonic stage 16, RNA in situ); 2 more
- twit: (embryonic stage 14, RNA in situ); (embryonic stage 15, RNA in situ); 2 more
- ebd1: (embryonic stage 16, RNA in situ); (embryonic stage 13, RNA in situ); 2 more
- Mad1: (embryonic stage 13, RNA in situ); (embryonic stage 16, RNA in situ); 2 more
- TP53INP: (embryonic stage 16, RNA in situ); (embryonic stage 15, RNA in situ); 2 more
- mei-P26: (embryonic stage 14, RNA in situ) PMID:21896737; (embryonic stage 15, RNA in situ) PMID:21896737; 2 more
- Scgbeta: (embryonic stage 14, RNA in situ); (embryonic stage 16, RNA in situ); 2 more
- CG17724: (embryonic stage 14, RNA in situ); (embryonic stage 16, RNA in situ); 2 more
- mys: (embryonic stage 15, RNA in situ); (embryonic stage 16, RNA in situ); 2 more
- tgy: (larval stage, RNA in situ) PMID:18985719
- Nplp1: (embryonic stage 13, RNA in situ); (embryonic stage 15, RNA in situ); 2 more
- CG16953: (embryonic stage 13, RNA in situ); (embryonic stage 14, RNA in situ); 2 more
- pod1: (embryonic stage 14, RNA in situ); (embryonic stage 13, RNA in situ); 2 more
- CG42514: (embryonic stage 14, RNA in situ); (embryonic stage 13, RNA in situ); 2 more
- CG14762: (embryonic stage 16, RNA in situ); (embryonic stage 15, RNA in situ); 2 more
- Atat: (embryonic stage 16, RNA in situ); (embryonic stage 14, RNA in situ); 2 more
- gukh: (embryonic stage 15, RNA in situ); (embryonic stage 13, RNA in situ); 2 more
- Fer1: (embryonic stage 16, RNA in situ); (embryonic stage 13, RNA in situ); 2 more
- timeout (timeout): (embryonic stage 15, RNA in situ); (embryonic stage 16, RNA in situ); 2 more
- apt: (embryonic stage 15, RNA in situ); (embryonic stage 16, RNA in situ); 2 more
- Septin4: (embryonic stage 13, RNA in situ); (embryonic stage 15, RNA in situ); 2 more
- CG4596 (uncharacterized protein): (embryonic stage 14, RNA in situ); (embryonic stage 13, RNA in situ); 2 more
- Arl6IP1: (embryonic stage 15, RNA in situ); (embryonic stage 13, RNA in situ); 2 more
- nvy: (embryonic stage 16, RNA in situ); (embryonic stage 15, RNA in situ); 2 more
- Klc: (embryonic stage 13, RNA in situ); (embryonic stage 14, RNA in situ); 2 more
- homer: (embryonic stage 13, RNA in situ); (embryonic stage 16, RNA in situ); 2 more
- CG3176 (uncharacterized protein): (embryonic stage 13, RNA in situ); (embryonic stage 15, RNA in situ); 2 more
- SKIP: (embryonic stage 13, RNA in situ); (embryonic stage 15, RNA in situ); 2 more
- barr: (embryonic stage 15, RNA in situ); (embryonic stage 14, RNA in situ); 2 more
- FoxP: (third instar larval stage, immunohistochemistry) PMID:24747661
- SRPK: (embryonic stage 16, RNA in situ); (embryonic stage 14, RNA in situ); 2 more
- Sf3b6: (embryonic stage 13, RNA in situ); (embryonic stage 16, RNA in situ); 2 more
- vap: (embryonic stage 15, RNA in situ); (embryonic stage 13, RNA in situ); 2 more
- CG14186: (embryonic stage 16, RNA in situ); (embryonic stage 14, RNA in situ); 2 more
- jus: (embryonic stage 14, RNA in situ); (embryonic stage 13, RNA in situ); 2 more
- exex: (embryonic stage 14, RNA in situ); (embryonic stage 16, RNA in situ); 2 more
- CG11902: (embryonic stage 13, RNA in situ); (embryonic stage 15, RNA in situ); 2 more
- sm: (embryonic stage 13, RNA in situ); (embryonic stage 15, RNA in situ); 2 more
- Gs2: (embryonic stage 15, RNA in situ); (embryonic stage 14, RNA in situ); 2 more
- CtIP: (embryonic stage 15, RNA in situ); (embryonic stage 16, RNA in situ); 2 more
- NetB: (embryonic stage 13, RNA in situ); (embryonic stage 16, RNA in situ); 2 more
- CG4612 (uncharacterized protein): (embryonic stage 13, RNA in situ); (embryonic stage 16, RNA in situ); 2 more
- Hou: (embryonic stage 16, RNA in situ); (embryonic stage 13, RNA in situ); 2 more
- side-VII: (embryonic stage 15, RNA in situ); (embryonic stage 16, RNA in situ); 2 more
- ReepA: (embryonic stage 15, RNA in situ); (embryonic stage 14, RNA in situ); 2 more
- vg: (embryonic stage 16, RNA in situ); (embryonic stage 15, RNA in situ); 2 more
- CG14408: (embryonic stage 14, RNA in situ); (embryonic stage 15, RNA in situ); 2 more
- TBPH: (embryonic stage 14, RNA in situ); (embryonic stage 15, RNA in situ); 2 more
- CG5235: (embryonic stage 15, RNA in situ); (embryonic stage 14, RNA in situ); 2 more
- Mnt: (embryonic stage 16, RNA in situ); (embryonic stage 13, RNA in situ); 2 more
- slp2: (embryonic stage 15, RNA in situ); (embryonic stage 14, RNA in situ); 2 more
- CG6693: (embryonic stage 13, RNA in situ); (embryonic stage 14, RNA in situ); 2 more
- chinmo: (embryonic stage 13, RNA in situ); (embryonic stage 15, RNA in situ); 2 more
- LpR1: (embryonic stage 15, RNA in situ); (embryonic stage 13, RNA in situ); 2 more
- Kaz: (embryonic stage 15, RNA in situ); (embryonic stage 13, RNA in situ); 2 more
- CG3792 (uncharacterized protein): (embryonic stage 16, RNA in situ); (embryonic stage 13, RNA in situ); 2 more
- Rnp4F: (embryonic stage 16, RNA in situ); (embryonic stage 14, RNA in situ); 2 more
- cac: (embryonic stage 13, RNA in situ); (embryonic stage 15, RNA in situ); 2 more
- E2f2: (embryonic stage 14, RNA in situ); (embryonic stage 15, RNA in situ); 2 more
- REPTOR-BP: (embryonic stage 14, RNA in situ); (embryonic stage 15, RNA in situ); 2 more
- Hmu: (embryonic stage 13, RNA in situ); (embryonic stage 15, RNA in situ); 2 more
- CG11444: (embryonic stage 16, RNA in situ); (embryonic stage 14, RNA in situ); 2 more
- CG4022: (embryonic stage 13, RNA in situ); (embryonic stage 15, RNA in situ); 2 more
- DAAM (Dishevelled Associated Activator of Morphogenesis): (embryonic stage 14, RNA in situ); (embryonic stage 13, RNA in situ); 2 more
- REPTOR: (embryonic stage 14, RNA in situ); (embryonic stage 15, RNA in situ); 2 more
- Ptp69D: (embryonic stage 16, RNA in situ); (embryonic stage 13, RNA in situ); 2 more
- ine: (embryonic stage 15, RNA in situ); (embryonic stage 13, RNA in situ); 2 more
- trbl: (embryonic stage 13, RNA in situ); (embryonic stage 14, RNA in situ); 2 more
- dnk: (embryonic stage 16, RNA in situ); (embryonic stage 14, RNA in situ); 2 more
- CG30172: (embryonic stage 14, RNA in situ); (embryonic stage 15, RNA in situ); 2 more
- Mcm7 (Minichromosome maintenance 7): (embryonic stage 16, RNA in situ); (embryonic stage 15, RNA in situ); 2 more
- Ipo9 (Importin 9): (embryonic stage 16, RNA in situ); (embryonic stage 14, RNA in situ); 2 more
- Toll-7: (embryonic stage 13, RNA in situ); (embryonic stage 16, RNA in situ); 2 more
- ctp: (embryonic stage 16, RNA in situ); (embryonic stage 13, RNA in situ); 2 more
- bsk: (embryonic stage 15, RNA in situ); (embryonic stage 13, RNA in situ); 2 more
- Aplip1: (embryonic stage 15, RNA in situ); (embryonic stage 16, RNA in situ); 2 more
- Rab3: (embryonic stage 13, RNA in situ); (embryonic stage 16, RNA in situ); 2 more
- CG42724: (embryonic stage 14, RNA in situ); (embryonic stage 13, RNA in situ); 2 more
- Bap60: (embryonic stage 13, RNA in situ); (embryonic stage 14, RNA in situ); 2 more
- vir-1: (embryonic stage 15, RNA in situ); (embryonic stage 13, RNA in situ); 2 more
- Bap55: (embryonic stage 16, RNA in situ); (embryonic stage 15, RNA in situ); 2 more
- RhoBTB (Rho-related BTB domain containing): (embryonic stage 16, RNA in situ); (embryonic stage 13, RNA in situ); 2 more
- Pc: (embryonic stage 13, RNA in situ); (embryonic stage 16, RNA in situ); 2 more
- bumpel: (embryonic stage 15, RNA in situ); (embryonic stage 14, RNA in situ); 2 more
- CG9588: (embryonic stage 15, RNA in situ); (embryonic stage 13, RNA in situ); 2 more
- dpr20: (embryonic stage 16, RNA in situ); (embryonic stage 13, RNA in situ); 2 more
- Rpn8: (embryonic stage 16, RNA in situ); (embryonic stage 13, RNA in situ); 2 more
- Tre1: (embryonic stage 14, RNA in situ); (embryonic stage 13, RNA in situ); 2 more
- RanGAP: (embryonic stage 15, RNA in situ); (embryonic stage 16, RNA in situ); 2 more
- CG4452: (embryonic stage 15, RNA in situ); (embryonic stage 13, RNA in situ); 2 more
- kat-60L1 (katanin p60-like 1): (embryonic stage 16, RNA in situ); (embryonic stage 14, RNA in situ); 2 more
- CG8142: (embryonic stage 13, RNA in situ); (embryonic stage 14, RNA in situ); 2 more
- Hel25E: (embryonic stage 14, RNA in situ); (embryonic stage 13, RNA in situ); 2 more
- CG11883: (embryonic stage 16, RNA in situ); (embryonic stage 13, RNA in situ); 2 more
- Ank2: (embryonic stage 16, RNA in situ); (embryonic stage 13, RNA in situ); 2 more
- Trl: (embryonic stage 13, RNA in situ); (embryonic stage 16, RNA in situ); 2 more
- fra: (embryonic stage 16, RNA in situ); (embryonic stage 15, RNA in situ); 2 more
- drl: (embryonic stage 14, RNA in situ); (embryonic stage 16, RNA in situ); 2 more
- Uba2: (embryonic stage 15, RNA in situ); (embryonic stage 13, RNA in situ); 2 more
- CG42232 (uncharacterized protein): (embryonic stage 15, RNA in situ); (embryonic stage 13, RNA in situ); 2 more
- Mes2: (embryonic stage 14, RNA in situ); (embryonic stage 15, RNA in situ); 2 more
- CycB: (embryonic stage 14, RNA in situ); (embryonic stage 16, RNA in situ); 2 more
- CG11122: (embryonic stage 13, RNA in situ); (embryonic stage 15, RNA in situ); 2 more
- miple1: (embryonic stage 15, RNA in situ); (embryonic stage 13, RNA in situ); 2 more
- jing: (embryonic stage 15, RNA in situ); (embryonic stage 16, RNA in situ); 2 more
- Oatp26F: (embryonic stage 16, RNA in situ); (embryonic stage 15, RNA in situ); 2 more
- CG42673: (embryonic stage 13, RNA in situ); (embryonic stage 16, RNA in situ); 2 more
- fwe: (embryonic stage 16, RNA in situ); (embryonic stage 13, RNA in situ); 2 more
- His2Av (Histone H2A variant): (embryonic stage 14, RNA in situ); (embryonic stage 15, RNA in situ); 2 more
- Btk: (embryonic stage 14, RNA in situ); (embryonic stage 16, RNA in situ); 2 more
- msps: (embryonic stage 13, RNA in situ); (embryonic stage 14, RNA in situ); 2 more
- CG6495: (embryonic stage 15, RNA in situ); (embryonic stage 16, RNA in situ); 2 more
- chn: (embryonic stage 13, RNA in situ); (embryonic stage 14, RNA in situ); 2 more
- WRNexo (WRN exonuclease): (embryonic stage 14, RNA in situ); (embryonic stage 13, RNA in situ); 2 more
- Kr: (embryonic stage 15, RNA in situ); (embryonic stage 13, RNA in situ); 3 more
- BtbVII: (embryonic stage 15, RNA in situ); (embryonic stage 16, RNA in situ); 2 more
- Src64B: (embryonic stage 16, RNA in situ); (embryonic stage 15, RNA in situ); 2 more
- Lcch3: (embryonic stage 13, RNA in situ); (embryonic stage 15, RNA in situ); 2 more
- Mtl: (embryonic stage 14, RNA in situ); (embryonic stage 16, RNA in situ); 2 more
- Art4: (embryonic stage 16, RNA in situ); (embryonic stage 15, RNA in situ); 2 more
- Traf4: (embryonic stage 15, RNA in situ); (embryonic stage 13, RNA in situ); 2 more
- capt: (embryonic stage 14, RNA in situ); (embryonic stage 16, RNA in situ); 2 more
- kuk: (embryonic stage 16, RNA in situ); (embryonic stage 14, RNA in situ); 2 more
- l(2)37Cb: (embryonic stage 13, RNA in situ); (embryonic stage 15, RNA in situ); 2 more
- AGO1: (embryonic stage 11, RNA in situ) PMID:21896737; (late extended germ band stage, RNA in situ) PMID:21896737; 5 more
- CG5641: (embryonic stage 14, RNA in situ); (embryonic stage 16, RNA in situ); 2 more
- Lac: (embryonic stage 16, RNA in situ); (embryonic stage 13, RNA in situ); 2 more
- CG4133 (uncharacterized protein): (embryonic stage 14, RNA in situ); (embryonic stage 13, RNA in situ); 2 more
- Klp68D: (embryonic stage 16, RNA in situ); (embryonic stage 13, RNA in situ); 2 more
- Men: (embryonic stage 16, RNA in situ); (embryonic stage 15, RNA in situ); 2 more
- Atu: (embryonic stage 15, RNA in situ); (embryonic stage 16, RNA in situ); 2 more
- CG6791: (embryonic stage 16, RNA in situ); (embryonic stage 15, RNA in situ); 2 more
- Gat: (embryonic stage 13, RNA in situ); (embryonic stage 15, RNA in situ); 2 more
- Rx: (embryonic stage 14, RNA in situ); (embryonic stage 15, RNA in situ); 2 more
- Vsx1: (embryonic stage 15, RNA in situ); (embryonic stage 14, RNA in situ); 2 more
- wech (wech): (embryonic stage 12, RNA in situ) PMID:21896737; (embryonic stage 15, RNA in situ); 6 more
- Pdf: (embryonic stage 13, RNA in situ); (embryonic stage 16, RNA in situ); 2 more
- SF2: (embryonic stage 14, RNA in situ); (embryonic stage 16, RNA in situ); 2 more
- stau: (embryonic stage 14, RNA in situ); (embryonic stage 15, RNA in situ); 2 more
- DAT: (embryonic stage 15, RNA in situ); (embryonic stage 13, RNA in situ); 2 more
- Rpt6: (first instar larval stage, RNA in situ) PMID:9738875
- moody: (embryonic stage 16, RNA in situ); (embryonic stage 14, RNA in situ); 2 more
- zf30C: (embryonic stage 14, RNA in situ); (embryonic stage 16, RNA in situ); 2 more
- Cadps: (embryonic stage 14, RNA in situ); (embryonic stage 13, RNA in situ); 2 more
- Smg5 (Smg5 nonsense mediated mRNA decay factor): (embryonic stage 14, RNA in situ); (embryonic stage 16, RNA in situ); 2 more
- Poc1: (embryonic stage 15, RNA in situ); (embryonic stage 16, RNA in situ); 2 more
- prg: (embryonic stage 15, RNA in situ); (embryonic stage 14, RNA in situ); 2 more
- Epp (Ecdysteroid phosphate phosphatase): (embryonic stage 15, RNA in situ); (embryonic stage 13, RNA in situ); 2 more
- salr: (embryonic stage 15, RNA in situ); (embryonic stage 16, RNA in situ); 2 more
- nudC: (embryonic stage 14, RNA in situ); (embryonic stage 16, RNA in situ); 2 more
- CG15765: (embryonic stage 13, RNA in situ); (embryonic stage 15, RNA in situ); 2 more
- pros: (embryonic stage 14, RNA in situ); (embryonic stage 15, RNA in situ); 3 more
- CG6340: (embryonic stage 16, RNA in situ); (embryonic stage 13, RNA in situ); 2 more
- CG3630: (embryonic stage 15, RNA in situ); (embryonic stage 14, RNA in situ); 2 more
- Map205 (Microtubule-associated protein 205): (embryonic stage 13, RNA in situ); (embryonic stage 16, RNA in situ); 2 more
- Map60: (embryonic stage 16, RNA in situ); (embryonic stage 14, RNA in situ); 2 more
- Rab2: (embryonic stage 14, RNA in situ); (embryonic stage 16, RNA in situ); 2 more
- mld: (embryonic stage 15, RNA in situ); (embryonic stage 16, RNA in situ); 2 more
- Ptx1: (embryonic stage 13, RNA in situ); (embryonic stage 14, RNA in situ); 2 more
- comm2: (embryonic stage 14, RNA in situ); (embryonic stage 15, RNA in situ); 2 more
- emc: (embryonic stage 14, RNA in situ); (embryonic stage 16, RNA in situ); 2 more
- CG31122: (embryonic stage 14, RNA in situ); (embryonic stage 15, RNA in situ); 2 more
- Sirup: (embryonic stage 16, RNA in situ); (embryonic stage 14, RNA in situ); 2 more
- elav: (embryonic stage 11, immunohistochemistry) PMID:3129785; (embryonic stage 16, in situ reporter) PMID:1811951; 12 more
- Sfmbt: (embryonic stage 15, RNA in situ); (embryonic stage 16, RNA in situ); 2 more
- Acf: (embryonic stage 13, RNA in situ); (embryonic stage 15, RNA in situ); 2 more
- Septin2: (embryonic stage 16, RNA in situ); (embryonic stage 13, RNA in situ); 2 more
- zyd: (embryonic stage 16, RNA in situ); (embryonic stage 14, RNA in situ); 2 more
- Bacc: (embryonic stage 16, RNA in situ); (embryonic stage 15, RNA in situ); 2 more
- Nlg2: (embryonic stage 16, RNA in situ); (embryonic stage 14, RNA in situ); 2 more
- smg: (embryonic stage 13, RNA in situ); (embryonic stage 16, RNA in situ); 2 more
- zfh2: (embryonic stage 13, RNA in situ); (embryonic stage 15, RNA in situ); 2 more
- Usp5: (embryonic stage 16, RNA in situ); (embryonic stage 14, RNA in situ); 2 more
- Prp40: (embryonic stage 13, RNA in situ); (embryonic stage 16, RNA in situ); 2 more
- Rop (Ras opposite): (embryonic stage 13, RNA in situ); (embryonic stage 16, RNA in situ); 2 more
- RnpS1: (embryonic stage 13, RNA in situ); (embryonic stage 15, RNA in situ); 2 more
- lov: (embryonic stage 15, RNA in situ); (embryonic stage 13, RNA in situ); 2 more
- br: (embryonic stage 15, RNA in situ); (embryonic stage 16, RNA in situ); 2 more
- l(3)neo38: (embryonic stage 16, RNA in situ); (embryonic stage 15, RNA in situ); 2 more
- CG32486: (embryonic stage 16, RNA in situ); (embryonic stage 13, RNA in situ); 2 more
- CG30467: (embryonic stage 13, RNA in situ); (embryonic stage 14, RNA in situ); 2 more
- CG10132: (embryonic stage 14, RNA in situ); (embryonic stage 16, RNA in situ); 2 more
- Iswi: (embryonic stage 14, RNA in situ); (embryonic stage 16, RNA in situ); 2 more
- CG3847: (embryonic stage 16, RNA in situ); (embryonic stage 15, RNA in situ); 2 more
- aln: (embryonic stage 14, RNA in situ); (embryonic stage 15, RNA in situ); 2 more
- Lrp4: (embryonic stage 15, RNA in situ); (embryonic stage 14, RNA in situ); 2 more
- CG13894: (embryonic stage 13, RNA in situ); (embryonic stage 15, RNA in situ); 2 more
- CG9135: (embryonic stage 13, RNA in situ); (embryonic stage 15, RNA in situ); 2 more
- Gdi: (embryonic stage 15, RNA in situ); (embryonic stage 16, RNA in situ); 2 more
- RhoGEF4 (Rho guanine nucleotide exchange factor 4): (embryonic stage 14, RNA in situ); (embryonic stage 16, RNA in situ); 2 more
- RPA2: (embryonic stage 13, RNA in situ); (embryonic stage 16, RNA in situ); 2 more
- tow: (embryonic stage 15, RNA in situ); (embryonic stage 13, RNA in situ); 2 more
- mars (mars): (embryonic stage 14, RNA in situ); (embryonic stage 13, RNA in situ); 2 more
- Gad1: (embryonic stage 14, RNA in situ); (embryonic stage 13, RNA in situ); 2 more
- Rab5: (embryonic stage 16, RNA in situ); (embryonic stage 13, RNA in situ); 2 more
- loqs: (embryonic stage 15, RNA in situ); (embryonic stage 13, RNA in situ); 2 more
- Spred: (embryonic stage 14, RNA in situ); (embryonic stage 15, RNA in situ); 2 more
- Baldspot: (embryonic stage 13, RNA in situ); (embryonic stage 15, RNA in situ); 2 more
- CG4829: (embryonic stage 16, RNA in situ); (embryonic stage 14, RNA in situ); 2 more
- yem (yemanuclein): (embryonic stage 15, RNA in situ); (embryonic stage 16, RNA in situ); 2 more
- E2f1: (embryonic stage 16, RNA in situ); (embryonic stage 15, RNA in situ); 2 more
- TfAP-2: (embryonic stage 13, RNA in situ); (embryonic stage 16, RNA in situ); 2 more
- CG42268 (uncharacterized protein): (embryonic stage 14, RNA in situ); (embryonic stage 15, RNA in situ); 2 more
- CG13204: (embryonic stage 15, RNA in situ); (embryonic stage 13, RNA in situ); 2 more
- bru3: (embryonic stage 13, RNA in situ); (embryonic stage 16, RNA in situ); 2 more
- lolal: (embryonic stage 15, RNA in situ); (embryonic stage 13, RNA in situ); 2 more
- Oli: (embryonic stage 16, RNA in situ); (embryonic stage 13, RNA in situ); 2 more
- Rrp1: (embryonic stage 14, RNA in situ); (embryonic stage 13, RNA in situ); 2 more
- Rca1: (embryonic stage 15, RNA in situ); (embryonic stage 14, RNA in situ); 2 more
- CG10737: (embryonic stage 16, RNA in situ); (embryonic stage 15, RNA in situ); 2 more
- feo: (embryonic stage 14, RNA in situ); (embryonic stage 15, RNA in situ); 2 more
- sip2: (embryonic stage 16, RNA in situ); (embryonic stage 13, RNA in situ); 2 more
- Appl: (embryonic stage 16, RNA in situ); (embryonic stage 13, RNA in situ); 2 more
- CG6329: (embryonic stage 13, RNA in situ); (embryonic stage 16, RNA in situ); 2 more
- Not1: (embryonic stage 14, RNA in situ); (embryonic stage 15, RNA in situ); 2 more
- hkb: (embryonic stage 14, RNA in situ); (embryonic stage 13, RNA in situ); 2 more
- TTLL5: (embryonic stage 15, RNA in situ); (embryonic stage 14, RNA in situ); 2 more
- Vav: (embryonic stage 14, RNA in situ); (embryonic stage 13, RNA in situ); 2 more
- CG7379: (embryonic stage 14, RNA in situ); (embryonic stage 16, RNA in situ); 2 more
- Vps24: (embryonic stage 15, RNA in situ); (embryonic stage 13, RNA in situ); 2 more
- Bin1: (embryonic stage 14, RNA in situ); (embryonic stage 15, RNA in situ); 2 more
- CG9368: (embryonic stage 15, RNA in situ); (embryonic stage 16, RNA in situ); 2 more
- Arl8: (embryonic stage 13, RNA in situ); (embryonic stage 14, RNA in situ); 2 more
- NimC4: (embryonic stage 13, RNA in situ); (embryonic stage 14, RNA in situ); 2 more
- slim: (embryonic stage 16, RNA in situ); (embryonic stage 13, RNA in situ); 2 more
- Klp67A: (embryonic stage 14, RNA in situ); (embryonic stage 16, RNA in situ); 2 more
- nrv2: (embryonic stage 16, in situ reporter) PMID:17178401; (embryonic stage 14, RNA in situ); 3 more
- nemy: (embryonic stage 13, RNA in situ); (embryonic stage 14, RNA in situ); 2 more
- Ssdp: (embryonic stage 14, RNA in situ); (embryonic stage 15, RNA in situ); 2 more
- ChAT: (embryonic stage 14, RNA in situ); (embryonic stage 15, RNA in situ); 2 more
- CG45075: (embryonic stage 14, RNA in situ); (embryonic stage 13, RNA in situ); 2 more
- Ppa: (embryonic stage 13, RNA in situ); (embryonic stage 14, RNA in situ); 2 more
- dac (dachshund): (embryonic stage 14, RNA in situ); (embryonic stage 13, RNA in situ); 2 more
- CG4213: (embryonic stage 15, RNA in situ); (embryonic stage 16, RNA in situ); 2 more
- Dus2: (embryonic stage 13, RNA in situ); (embryonic stage 15, RNA in situ); 2 more
- Sf3b2: (embryonic stage 14, RNA in situ); (embryonic stage 13, RNA in situ); 2 more
- fs(1)h: (embryonic stage 13, RNA in situ); (embryonic stage 16, RNA in situ); 2 more
- hfp: (embryonic stage 13, RNA in situ); (embryonic stage 16, RNA in situ); 2 more
- B-H1: (embryonic stage 15, RNA in situ); (embryonic stage 13, RNA in situ); 2 more
- Ctr9: (embryonic stage 14, RNA in situ); (embryonic stage 16, RNA in situ); 2 more
- NPFR: (embryonic stage 16, RNA in situ); (embryonic stage 15, RNA in situ); 2 more
- lok: (embryonic stage 14, RNA in situ); (embryonic stage 13, RNA in situ); 2 more
- neur: (embryonic stage 14, RNA in situ); (embryonic stage 15, RNA in situ); 2 more
- Sce: (embryonic stage 14, RNA in situ); (embryonic stage 15, RNA in situ); 2 more
- CG4282: (embryonic stage 14, RNA in situ); (embryonic stage 16, RNA in situ); 2 more
- dan: (embryonic stage 15, RNA in situ); (embryonic stage 16, RNA in situ); 2 more
- CG8321: (embryonic stage 15, RNA in situ); (embryonic stage 13, RNA in situ); 2 more
- loaf: (embryonic stage 16, RNA in situ); (embryonic stage 15, RNA in situ); 2 more
- Drice: (embryonic stage 15, RNA in situ); (embryonic stage 13, RNA in situ); 2 more
- CG3726: (embryonic stage 15, RNA in situ); (embryonic stage 16, RNA in situ); 2 more
- lbm: (embryonic stage 15, RNA in situ); (embryonic stage 13, RNA in situ); 2 more
- Aos1: (embryonic stage 15, RNA in situ); (embryonic stage 13, RNA in situ); 2 more
- Zn72D: (embryonic stage 13, RNA in situ); (embryonic stage 16, RNA in situ); 2 more
- NaPi-III (Na[+]-dependent inorganic phosphate cotransporter type III): (embryonic stage 13, RNA in situ); (embryonic stage 15, RNA in situ); 2 more
- mab-21: (embryonic stage 14, RNA in situ); (embryonic stage 16, RNA in situ); 2 more
- LpR2: (embryonic stage 14, RNA in situ); (embryonic stage 13, RNA in situ); 2 more
- bi: (embryonic stage 15, RNA in situ); (embryonic stage 14, RNA in situ); 2 more
- Dg: (embryonic stage 16, RNA in situ); (embryonic stage 13, RNA in situ); 2 more
- BEAF-32: (embryonic stage 15, RNA in situ); (embryonic stage 13, RNA in situ); 2 more
- Vha100-1: (embryonic stage 16, RNA in situ); (embryonic stage 14, RNA in situ); 2 more
- Invadolysin: (embryonic stage 16, RNA in situ); (embryonic stage 15, RNA in situ); 2 more
- Lrch: (embryonic stage 16, RNA in situ); (embryonic stage 13, RNA in situ); 2 more
- CG13920: (embryonic stage 16, RNA in situ); (embryonic stage 13, RNA in situ); 2 more
- grim: (embryonic stage 16, RNA in situ); (embryonic stage 13, RNA in situ); 2 more
- EndoA: (embryonic stage 15, RNA in situ); (embryonic stage 16, RNA in situ); 2 more
- E(spl)mbeta-HLH: (embryonic stage 13, RNA in situ); (embryonic stage 16, RNA in situ); 2 more
- Trhn: (embryonic stage 15, RNA in situ); (embryonic stage 14, RNA in situ); 2 more
- Sdc: (embryonic stage 13, RNA in situ); (embryonic stage 15, RNA in situ); 2 more
- alpha-Spec (alpha Spectrin): (embryonic stage 13, RNA in situ); (embryonic stage 16, RNA in situ); 2 more
- Cen: (embryonic stage 14, RNA in situ); (embryonic stage 15, RNA in situ); 2 more
- Lpin: (embryonic stage 14, RNA in situ); (embryonic stage 13, RNA in situ); 2 more
- mira: (embryonic stage 13, RNA in situ); (embryonic stage 16, RNA in situ); 2 more
- tgo: (embryonic stage 14, RNA in situ); (embryonic stage 15, RNA in situ); 2 more
- CG12817: (embryonic stage 16, RNA in situ); (embryonic stage 15, RNA in situ); 2 more
- dock: (embryonic stage 13, RNA in situ); (embryonic stage 15, RNA in situ); 2 more
- CG17321: (embryonic stage 13, RNA in situ); (embryonic stage 14, RNA in situ); 2 more
- p130CAS: (embryonic stage 16, RNA in situ); (embryonic stage 13, RNA in situ); 2 more
- CG3436: (embryonic stage 16, RNA in situ); (embryonic stage 15, RNA in situ); 2 more
- CG42748: (embryonic stage 14, RNA in situ); (embryonic stage 13, RNA in situ); 2 more
- ap: (embryonic stage 14, RNA in situ); (embryonic stage 13, RNA in situ); 2 more
- Ubc2: (embryonic stage 16, RNA in situ); (embryonic stage 14, RNA in situ); 2 more
- Men-b: (embryonic stage 14, RNA in situ); (embryonic stage 16, RNA in situ); 2 more
- slmb: (embryonic stage 15, RNA in situ); (embryonic stage 16, RNA in situ); 2 more
- Sidpn: (embryonic stage 14, RNA in situ); (embryonic stage 15, RNA in situ); 2 more
- CG14883 (uncharacterized protein): (embryonic stage 15, RNA in situ); (embryonic stage 16, RNA in situ); 2 more
- nerfin-1: (embryonic stage 14, RNA in situ); (embryonic stage 15, RNA in situ); 5 more
- Mvl: (third instar larval stage, immunohistochemistry) PMID:16651563
- CG3408 (uncharacterized protein): (embryonic stage 14, RNA in situ); (embryonic stage 15, RNA in situ); 2 more
- Gli: (embryonic stage 13, RNA in situ); (embryonic stage 14, RNA in situ); 2 more
- Atg1: (embryonic stage 14, RNA in situ); (embryonic stage 16, RNA in situ); 2 more
- Rbp6: (embryonic stage 15, RNA in situ); (embryonic stage 13, RNA in situ); 2 more
- ZnT77C: (embryonic stage 13, RNA in situ); (embryonic stage 16, RNA in situ); 2 more
- CG34155: (embryonic stage 14, RNA in situ); (embryonic stage 16, RNA in situ); 2 more
- dco: (embryonic stage 14, RNA in situ); (embryonic stage 15, RNA in situ); 2 more
- mrn: (embryonic stage 14, RNA in situ) PMID:17986012; (embryonic stage 15, RNA in situ) PMID:17986012; 1 more
- 14-3-3epsilon: (embryonic stage 17, RNA in situ) PMID:22500634; (embryonic stage 17, immunohistochemistry) PMID:22500634
- lin-28: (embryonic stage 13, RNA in situ); (embryonic stage 15, RNA in situ); 2 more
- CG12592: (embryonic stage 14, RNA in situ); (embryonic stage 16, RNA in situ); 2 more
- comm: (embryonic stage 13, RNA in situ); (embryonic stage 16, RNA in situ); 2 more
- gb: (embryonic stage 14, RNA in situ); (embryonic stage 16, RNA in situ); 2 more
- GluRIA: (embryonic stage 14, RNA in situ); (embryonic stage 15, RNA in situ); 2 more
- Ubqn: (larval stage, in situ reporter) PMID:30804504
- SP1173: (embryonic stage 14, RNA in situ); (embryonic stage 15, RNA in situ); 2 more
- CG8245: (embryonic stage 16, RNA in situ); (embryonic stage 13, RNA in situ); 2 more
- aus: (embryonic stage 13, RNA in situ); (embryonic stage 15, RNA in situ); 2 more
- milt: (embryonic stage 16, RNA in situ); (embryonic stage 14, RNA in situ); 2 more
- danr: (embryonic stage 16, RNA in situ); (embryonic stage 14, RNA in situ); 2 more
